OMIM Gene-Disease Associations
Organism: Homo sapiens
Source: Harmonizome
Disease- or phenotype-causing gene mutations for heritable human diseases or phenotypes curated from biomedical publications

PDE6C (cone dystrophy 4)
HWE2 (epilepsy, hot water, 2)
COL1A1 (osteogenesis imperfecta, type i)
NAA10 (?microphthalmia, syndromic 1)
IMPDH2 ([impdh2 enzyme activity, variation in])
BCOR (microphthalmia, syndromic 2)
HESX1 (growth hormone deficiency with pituitary anomalies)
ACE ({sars, progression of})
KRT4 (white sponge nevus 1)
PPR3 (photoparoxysmal response 3)
VSPA (turner syndrome-associated neurocognitive phenotype)
QTV ([qt interval, variation in])
ATG16L1 ({inflammatory bowel disease 10})
CD207 (?[birbeck granule deficiency])
NAA10 (n-terminal acetyltransferase deficiency; An X-linked disease resulting from a deficiency in N-terminal acetyltransferase, characterized by postnatal growth failure with severe delays and dysmorphic features in boys. (Human Disease Ontology, DOID_0050781))
ANIC (anosmia, isolated congenital)
IBD22 ({inflammatory bowel disease 22})
SOX9 (46xx sex reversal 2)
BOP (polymicrogyria, bilateral occipital)
RPGRIP1 (leber congenital amaurosis 6)
BRAT1 (rigidity and multifocal seizure syndrome, lethal neonatal)
DEL1Q41Q42 (chromosome 1q41-q42 deletion syndrome)
WNT1 (osteogenesis imperfecta, type xv)
MTMR14 ({centronuclear myopathy, autosomal, modifier of})
KCNJ13 (leber congenital amaurosis 16)
ITCH (autoimmune disease, multisystem, with facial dysmorphism)
DUP8Q22.1 (leri pleonosteosis chromosome duplication syndrome)
DUP5P13 (chromosome 5p13 duplication syndrome)
FKRP (muscular dystrophy-dystroglycanopathy (limb-girdle), type c, 5)
MSMB ({prostate cancer, hereditary, 13})
